abnormal lymphocyte morphology
Mus musculus, Mouse Genome Informatics, Mammalian Phenotype annotations of single-gene genotypes

any structural anomaly of the cells involved in adaptive immune reactions of the body in most inflammatory and autoimmune diseases, including B cells, T cells and natural killer cells

Identifier: MP:0002619
Synonyms: lymphocyte structural abnormalities
Parent terms: is a abnormal mononuclear cell morphology
Child terms with annotated genes: abnormal lymphocyte cell number (1387); abnormal lymphopoiesis (500); abnormal B cell morphology (596); abnormal NK cell morphology (178); abnormal T cell morphology (889)
Further genes annotated only to more specific terms: 1434

Genes whose perturbation gives this phenotype (47):
- Inpp5d (inositol polyphosphate-5-phosphatase D): Inpp5d<m5Btlr>/Inpp5d<m5Btlr>
- Polm (polymerase (DNA directed), mu): Polm<m2Btlr>/Polm<m2Btlr>
- Il2rb (interleukin 2 receptor, beta chain): Il2rb<tm1Mak>/Il2rb<tm1Mak> PMID:12196288
- Lta (lymphotoxin A): Lta<tm1Dch>/Lta<tm1Dch> PMID:21441458
- Lbr (lamin B receptor): Lbr<ic-J>/Lbr<ic-J> PMID:12490533; Lbr<Gt(XE569)Byg>/Lbr<Gt(XE569)Byg> PMID:18621876; Lbr<lym3>/Lbr<lym3> PMID:22105998
- Themis (thymocyte selection associated): Themis<m1Btlr>/Themis<m1Btlr>
- Lat (linker for activation of T cells): Lat<tm1.1Mal>/Lat<tm1.1Mal> PMID:12065839; Lat<tm2.1Mal>/Lat<tm2.1Mal> PMID:12970761; Lat<tm4.1Mal>/Lat<tm4.1Mal> PMID:12970761; 1 more
- Map3k14 (mitogen-activated protein kinase kinase kinase 14): Map3k14<aly>/Map3k14<aly> PMID:8299692
- Nup210 (nucleoporin 210): Nup210<tm1.1Mdan>/Nup210<tm1.1Mdan> PMID:29736031
- Card11 (caspase recruitment domain family, member 11): Card11<tm1Pngr>/Card11<tm1Pngr> PMID:12818158
- Foxp3 (forkhead box P3): Foxp3<sf>/Y PMID:2053595
- C9orf72 (C9orf72, member of C9orf72-SMCR8 complex): C9orf72<tm1Eggn>/C9orf72<tm1Eggn> PMID:27412785; C9orf72<tm1.1Eggn>/C9orf72<tm1.1Eggn> PMID:27412785
- Ccr6 (C-C motif chemokine receptor 6): Ccr6<tm1Lira>/Ccr6<tm1Lira> PMID:19305396
- Trp53 (transformation related protein 53): Trp53<tm1.2Awbr>/Trp53<tm1.2Awbr> PMID:21411755; Trp53<tm1.2Awbr>/Trp53<+> PMID:21411755
- Ptprc (protein tyrosine phosphatase receptor type C): Ptprc<M9Btlr>/Ptprc<M9Btlr>
- Prkdc (protein kinase, DNA activated, catalytic polypeptide): Prkdc<m1Anu>/Prkdc<m1Anu>
- Ppp3cb (protein phosphatase 3, catalytic subunit, beta isoform): Ppp3cb<M6Btlr>/Ppp3cb<M6Btlr>
- Lck (lck proto-oncogene, Src family tyrosine kinase): Lck<tm1Mak>/Lck<tm1Mak> PMID:1579166; Lck<tm1.1Litt>/Lck<tm1.1Litt> PMID:19668367
- Tnfsf13b (tumor necrosis factor (ligand) superfamily, member 13b): Tnfsf13b<m3Btlr>/Tnfsf13b<m3Btlr>
- Atm (ataxia telangiectasia mutated): Atm<m5Btlr>/Atm<m5Btlr>
- Cdkn2b (cyclin dependent kinase inhibitor 2B): Cdkn2b<tm1Bbd>/Cdkn2b<tm1Bbd> PMID:10880462
- Jak3 (Janus kinase 3): Jak3<X887Y>/Jak3<X887Y> PMID:16878135
- Bcl2 (B cell leukemia/lymphoma 2): Bcl2<tm1Tsu>/Bcl2<tm1Tsu> PMID:7812968
- Bcl3 (B cell leukemia/lymphoma 3): Bcl3<tm1Sbn>/Bcl3<tm1Sbn> PMID:9133427
- Srpx (sushi-repeat-containing protein): Srpx<tm1Hzi>/Srpx<tm1Hzi> PMID:17088259
- Kmt2a (lysine (K)-specific methyltransferase 2A): Kmt2a<tm1(AFF1)Ksy>/Kmt2a<+> PMID:16551973
- Lyst (lysosomal trafficking regulator): Lyst<bg>/Lyst<bg> PMID:5590154
- Was (Wiskott-Aldrich syndrome): Was<tm1Sbs>/Was<tm1Sbs> PMID:19805221; Was<tm1Itl>/Was<tm1Itl> PMID:19805221; Was<tm1Itl>/Y PMID:19805221; 3 more
- Mxi1 (MAX interactor 1, dimerization protein): Mxi1<tm1Rdp>/Mxi1<tm1Rdp> PMID:9624006
- Prdx1 (peroxiredoxin 1): Prdx1<flro>/Prdx1<flro>
- Dock2 (dedicator of cyto-kinesis 2): Dock2<M14Btlr>/Dock2<M14Btlr>
- Ltbr (lymphotoxin B receptor): Ltbr<tm1Mmat>/Ltbr<tm1Mmat> PMID:21441458
- Ebf1 (early B cell factor 1): Ebf1<M5Btlr>/Ebf1<M5Btlr>; Ebf1<m6Btlr>/Ebf1<m6Btlr>
- Il2 (interleukin 2): Il2<tm1Hor>/Il2<tm1Hor> PMID:8977180; Il2<tm1Hor>/Il2<tm1Hor> PMID:7489743
- Hax1 (HCLS1 associated X-1): Hax1<tm1.1Gach>/Hax1<tm1.1Gach> PMID:20865787
- Btrc (beta-transducin repeat containing protein): Btrc<tm1Kin>/Btrc<tm1Kin> PMID:12843402
- Il2rg (interleukin 2 receptor, gamma chain): Il2rg<tm1Wjl>/Y PMID:15263024
- Usp18 (ubiquitin specific peptidase 18): Usp18<ity9>/Usp18<ity9> PMID:20693420
- Cd79b (CD79B antigen): Cd79b<M2Btlr>/Cd79b<M2Btlr>
- Kdelr1 (KDEL (Lys-Asp-Glu-Leu) endoplasmic reticulum protein retention receptor 1): Kdelr1<m1Btlr>/Kdelr1<m1Btlr> PMID:26438836
- Stat5b (signal transducer and activator of transcription 5B): Stat5b<tm1Hwd>/Stat5b<tm1Hwd> PMID:9841920
- Nfkbiz (nuclear factor of kappa light polypeptide gene enhancer in B cells inhibitor, zeta): Nfkbiz<tm1Aki>/Nfkbiz<tm1Aki> PMID:23453632
- Elf4 (E74 like ETS transcription factor 4): Elf4<tm1Nim>/Elf4<tm1Nim> PMID:12387738
- Dtx1 (deltex 1, E3 ubiquitin ligase): Dtx1<tm1.2Mzl>/Dtx1<tm1.2Mzl> PMID:19592273
- Adam28 (a disintegrin and metallopeptidase domain 28): Adam28<tm1.2Dica>/Adam28<tm1.2Dica> PMID:30647853
- Lmbr1l (limb region 1 like): Lmbr1l<em1Btlr>/Lmbr1l<em1Btlr> PMID:31073040
- Il15 (interleukin 15): Il15<tm1Imx>/Il15<tm1Imx> PMID:10704459
